# vasculitis

Organism: Homo sapiens
Source: Harmonizome dataset GWASdb SNP-Phenotype Associations
Set type: phenotype
Association: gene-phenotype associations by manual GWAS curation
Measurement: genetic association by data aggregation from genome-wide association and other genetic association studies

A vascular disease that is characterized by inflammation of the blood vessels. (Human Disease Ontology, DOID_865)

Genes (16):
- HLA-DPB2 (major histocompatibility complex, class II, DP beta 2 (pseudogene))
- F8 (coagulation factor VIII)
- TSC22D1 (TSC22 domain family member 1)
- WNT9B (Wnt family member 9B)
- NTN4 (netrin 4)
- TMEM164 (transmembrane protein 164)
- CTLA4 (cytotoxic T-lymphocyte associated protein 4)
- PRR27 (proline rich 27)
- NOX4 (NADPH oxidase 4)
- NLGN4X (neuroligin 4 X-linked)
- NELL1 (neural EGFL like 1)
- MAMLD1 (mastermind like domain containing 1)
- DAB1 (DAB adaptor protein 1)
- MPDZ (multiple PDZ domain crumbs cell polarity complex component)
- FGF12 (fibroblast growth factor 12)
- VWF (von Willebrand factor)

Link: http://jjwanglab.org/gwasdb/gwasdb2/gwasdb2/go_trait/HP:0002633
